Collecting Duct Carcinoma of the Kidney
Homo sapiens, DisGeNET, curated associations

UMLS: C1266044
Class: Neoplastic Process

Associated genes (128):
- KRT7 (keratin 7): score 0.32; CTD; 2 papers
- ERBB2 (erb-b2 receptor tyrosine kinase 2): score 0.31; CTD; 1 papers
- TFE3 (transcription factor binding to IGHM enhancer 3): score 0.31; CTD; 0 papers
- TP53 (tumor protein p53): score 0.31; CTD; 4 papers
- VHL (von Hippel-Lindau tumor suppressor): score 0.31; CTD; 9 papers
- ACHE (acetylcholinesterase (Yt blood group)): score 0.30; CTD; 1 papers
- ACY1 (aminoacylase 1): score 0.30; CTD; 1 papers
- ALAD (aminolevulinate dehydratase): score 0.30; CTD; 1 papers
- ALDH1A1 (aldehyde dehydrogenase 1 family member A1): score 0.30; CTD; 1 papers
- ALK (ALK receptor tyrosine kinase): score 0.30; CTD; 1 papers
- ALOX5 (arachidonate 5-lipoxygenase): score 0.30; CTD; 1 papers
- ALOX12B (arachidonate 12-lipoxygenase, 12R type): score 0.30; CTD; 1 papers
- ANXA4 (annexin A4): score 0.30; CTD; 1 papers
- APAF1 (apoptotic peptidase activating factor 1): score 0.30; CTD; 1 papers
- BIRC5 (baculoviral IAP repeat containing 5): score 0.30; CTD; 1 papers
- APRT (adenine phosphoribosyltransferase): score 0.30; CTD; 1 papers
- BCHE (butyrylcholinesterase): score 0.30; CTD; 1 papers
- CAPG (capping actin protein, gelsolin like): score 0.30; CTD; 1 papers
- CASP2 (caspase 2): score 0.30; CTD; 1 papers
- SCARB1 (scavenger receptor class B member 1): score 0.30; CTD; 1 papers
- CNN2 (calponin 2): score 0.30; CTD; 1 papers
- CRABP1 (cellular retinoic acid binding protein 1): score 0.30; CTD; 1 papers
- CRYAB (crystallin alpha B): score 0.30; CTD; 1 papers
- CTSB (cathepsin B): score 0.30; CTD; 1 papers
- CTSD (cathepsin D): score 0.30; CTD; 1 papers
- DAPK1 (death associated protein kinase 1): score 0.30; CTD; 1 papers
- EEF2 (eukaryotic translation elongation factor 2): score 0.30; CTD; 1 papers
- EPAS1 (endothelial PAS domain protein 1): score 0.30; CTD; 1 papers
- FLT1 (fms related receptor tyrosine kinase 1): score 0.30; CTD; 1 papers
- MTOR (mechanistic target of rapamycin kinase): score 0.30; CTD; 1 papers
- GJB1 (gap junction protein beta 1): score 0.30; CTD; 1 papers
- GRB7 (growth factor receptor bound protein 7): score 0.30; CTD; 1 papers
- GSTM1 (glutathione S-transferase mu 1): score 0.30; CTD; 2 papers
- GSTP1 (glutathione S-transferase pi 1): score 0.30; CTD; 1 papers
- GSTT1 (glutathione S-transferase theta 1): score 0.30; CTD; 2 papers
- HARS1 (histidyl-tRNA synthetase 1): score 0.30; CTD; 1 papers
- HSPA9 (heat shock protein family A (Hsp70) member 9): score 0.30; CTD; 1 papers
- HSPB1 (heat shock protein family B (small) member 1): score 0.30; CTD; 1 papers
- HSPD1 (heat shock protein family D (Hsp60) member 1): score 0.30; CTD; 1 papers
- IFNA2 (interferon alpha 2): score 0.30; CTD; 1 papers
- IL4R (interleukin 4 receptor): score 0.30; CTD; 2 papers
- IL6 (interleukin 6): score 0.30; CTD; 1 papers
- IL6R (interleukin 6 receptor): score 0.30; CTD; 1 papers
- IL13 (interleukin 13): score 0.30; CTD; 1 papers
- KCNMA1 (potassium calcium-activated channel subfamily M alpha 1): score 0.30; CTD; 1 papers
- KRT8 (keratin 8): score 0.30; CTD; 1 papers
- KRT32 (keratin 32): score 0.30; CTD; 1 papers
- L1CAM (L1 cell adhesion molecule): score 0.30; CTD; 1 papers
- LDHB (lactate dehydrogenase B): score 0.30; CTD; 1 papers
- M6PR (mannose-6-phosphate receptor, cation dependent): score 0.30; CTD; 1 papers
- MET (MET proto-oncogene, receptor tyrosine kinase): score 0.30; CTD; 1 papers
- MITF (melanocyte inducing transcription factor): score 0.30; CTD; 1 papers
- MUC4 (mucin 4, cell surface associated): score 0.30; CTD; 1 papers
- NF2 (NF2, moesin-ezrin-radixin like (MERLIN) tumor suppressor): score 0.30; CTD; 1 papers
- OGG1 (8-oxoguanine DNA glycosylase): score 0.30; CTD; 0 papers
- PEBP1 (phosphatidylethanolamine binding protein 1): score 0.30; CTD; 1 papers
- PAK1 (p21 (RAC1) activated kinase 1): score 0.30; CTD; 1 papers
- PDHB (pyruvate dehydrogenase E1 subunit beta): score 0.30; CTD; 1 papers
- PGK1 (phosphoglycerate kinase 1): score 0.30; CTD; 1 papers
- PIK3CA (phosphatidylinositol-4,5-bisphosphate 3-kinase catalytic subunit alpha): score 0.30; CTD; 1 papers
- POMC (proopiomelanocortin): score 0.30; CTD; 1 papers
- PRCC (proline rich mitotic checkpoint control factor): score 0.30; CTD; 0 papers
- PTEN (phosphatase and tensin homolog): score 0.30; CTD; 1 papers
- PTGS2 (prostaglandin-endoperoxide synthase 2): score 0.30; CTD; 1 papers
- PVALB (parvalbumin): score 0.30; CTD; 1 papers
- RELA (RELA proto-oncogene, NF-kB subunit): score 0.30; CTD; 1 papers
- RYR1 (ryanodine receptor 1): score 0.30; CTD; 1 papers
- SFRP2 (secreted frizzled related protein 2): score 0.30; CTD; 1 papers
- SLC2A1 (solute carrier family 2 member 1): score 0.30; CTD; 1 papers
- SLC5A3 (solute carrier family 5 member 3): score 0.30; CTD; 1 papers
- SOD2 (superoxide dismutase 2): score 0.30; CTD; 1 papers
- ELOC (elongin C): score 0.30; CTD; 1 papers
- HNF1A (HNF1 homeobox A): score 0.30; CTD; 0 papers
- HNF1B (HNF1 homeobox B): score 0.30; CTD; 0 papers
- TGM2 (transglutaminase 2): score 0.30; CTD; 1 papers
- TSC1 (TSC complex subunit 1): score 0.30; CTD; 1 papers
- MLLT10 (MLLT10 histone lysine methyltransferase DOT1L cofactor): score 0.30; CTD; 1 papers
- KDM5C (lysine demethylase 5C): score 0.30; CTD; 1 papers
- BAP1 (BRCA1 associated deubiquitinase 1): score 0.30; CTD; 4 papers
- TAGLN2 (transgelin 2): score 0.30; CTD; 1 papers
- UNC5C (unc-5 netrin receptor C): score 0.30; CTD; 1 papers
- CRADD (CARD and death domain containing adaptor protein): score 0.30; CTD; 1 papers
- TNFSF10 (TNF superfamily member 10): score 0.30; CTD; 1 papers
- FPGT (fucose-1-phosphate guanylyltransferase): score 0.30; CTD; 1 papers
- INPP4B (inositol polyphosphate-4-phosphatase type II B): score 0.30; CTD; 1 papers
- RPL14 (ribosomal protein L14): score 0.30; CTD; 1 papers
- ADIPOQ (adiponectin, C1Q and collagen domain containing): score 0.30; CTD; 1 papers
- ZNF536 (zinc finger protein 536): score 0.30; CTD; 1 papers
- KEAP1 (kelch like ECH associated protein 1): score 0.30; CTD; 1 papers
- CUL7 (cullin 7): score 0.30; CTD; 1 papers
- NDRG1 (N-myc downstream regulated 1): score 0.30; CTD; 1 papers
- CPQ (carboxypeptidase Q): score 0.30; CTD; 1 papers
- BTG3 (BTG anti-proliferation factor 3): score 0.30; CTD; 1 papers
- AKAP13 (A-kinase anchoring protein 13): score 0.30; CTD; 1 papers
- RNF139 (ring finger protein 139): score 0.30; CTD; 0 papers
- PDXDC1 (pyridoxal dependent decarboxylase domain containing 1): score 0.30; CTD; 1 papers
- SYNE2 (spectrin repeat containing nuclear envelope protein 2): score 0.30; CTD; 1 papers
- PRAME (PRAME nuclear receptor transcriptional regulator): score 0.30; CTD; 1 papers
- YIPF3 (Yip1 domain family member 3): score 0.30; CTD; 1 papers
- PNKD (PNKD metallo-beta-lactamase domain containing): score 0.30; CTD; 1 papers
- SETD2 (SET domain containing 2, histone lysine methyltransferase): score 0.30; CTD; 2 papers
- SHANK1 (SH3 and multiple ankyrin repeat domains 1): score 0.30; CTD; 1 papers
- LRP1B (LDL receptor related protein 1B): score 0.30; CTD; 1 papers
- TET2 (tet methylcytosine dioxygenase 2): score 0.30; CTD; 1 papers
- PBRM1 (polybromo 1): score 0.30; CTD; 2 papers
- PIDD1 (p53-induced death domain protein 1): score 0.30; CTD; 1 papers
- AP5M1 (adaptor related protein complex 5 subunit mu 1): score 0.30; CTD; 1 papers
- FMN2 (formin 2): score 0.30; CTD; 1 papers
- SPTBN4 (spectrin beta, non-erythrocytic 4): score 0.30; CTD; 1 papers
- AHNAK (AHNAK nucleoprotein): score 0.30; CTD; 1 papers
- BIRC7 (baculoviral IAP repeat containing 7): score 0.30; CTD; 2 papers
- LMAN2L (lectin, mannose binding 2 like): score 0.30; CTD; 1 papers
- CARD11 (caspase recruitment domain family member 11): score 0.30; CTD; 1 papers
- SLC49A4 (solute carrier family 49 member 4): score 0.30; CTD; 0 papers
- NAV3 (neuron navigator 3): score 0.30; CTD; 1 papers
- ZNF765 (zinc finger protein 765): score 0.30; CTD; 1 papers
- NLRP12 (NLR family pyrin domain containing 12): score 0.30; CTD; 1 papers
- ZNF804A (zinc finger protein 804A): score 0.30; CTD; 1 papers
- CSMD3 (CUB and Sushi multiple domains 3): score 0.30; CTD; 2 papers
- LRRK2 (leucine rich repeat kinase 2): score 0.30; CTD; 1 papers
- ASB15 (ankyrin repeat and SOCS box containing 15): score 0.30; CTD; 1 papers
- DNHD1 (dynein heavy chain domain 1): score 0.30; CTD; 1 papers
- FAAH2 (fatty acid amide hydrolase 2): score 0.30; CTD; 1 papers
- FLCN (folliculin): score 0.30; CTD; 1 papers
- OR4C13 (olfactory receptor family 4 subfamily C member 13): score 0.30; CTD; 1 papers
- VMO1 (vitelline membrane outer layer 1 homolog): score 0.30; CTD; 1 papers
- MSGN1 (mesogenin 1): score 0.30; CTD; 1 papers
- FAM111B (FAM111 trypsin like peptidase B): score 0.30; CTD; 1 papers
